Therapeutic Target Database, clinical trial target

Drugs by highest clinical status
Phase 1/2: AdCh63 AMA1; DNA-Ad
Phase 1: PfAMA-1

Function: Involved in parasite invasion of erythrocytes.
Class: Apicomplexan parasites AMA1
Synonyms: Merozoite surface antigen; Apical membrane antigen 1; AMA1; AMA-1
Gene: Malaria AMA-1
Target: Plasmodium Apical membrane protein (Malaria AMA-1)
